Set: PMC9213612-11357 2022 533 MOESM5 ESM.docx-4-PIN1 PIN1
Species: Homo sapiens
Database: Enrichr library Rummagene transcription factors
Study: PMC9213612
Set type: gene sets mined from supplementary tables of open-access papers
Resource: https://rummagene.com/

Genes (41):
- PKIG (cAMP-dependent protein kinase inhibitor gamma)
- PLK2 (polo like kinase 2)
- PPP2CB (protein phosphatase 2 catalytic subunit beta)
- PRDX6 (peroxiredoxin 6)
- PTMA (prothymosin alpha)
- PTPRG (protein tyrosine phosphatase receptor type G)
- QDPR (quinoid dihydropteridine reductase)
- RANBP9 (RAN binding protein 9)
- RARRES2 (retinoic acid receptor responder 2)
- RCN1 (reticulocalbin 1)
- RDH11 (retinol dehydrogenase 11)
- RGS6 (regulator of G protein signaling 6)
- RHOG (ras homolog family member G)
- RPL4 (ribosomal protein L4)
- RPS21 (ribosomal protein S21)
- RPS25 (ribosomal protein S25)
- RRAS2 (RAS related 2)
- RTN1 (reticulon 1)
- S100A1 (S100 calcium binding protein A1)
- SERBP1 (SERPINE1 mRNA binding protein 1)
- SLC17A7 (solute carrier family 17 member 7)
- SNCA (synuclein alpha)
- SNRPD1 (small nuclear ribonucleoprotein D1 polypeptide)
- SRPK2 (SRSF protein kinase 2)
- SST (somatostatin)
- SSTR2 (somatostatin receptor 2)
- SUB1 (SUB1 regulator of transcription)
- SUMO2 (small ubiquitin like modifier 2)
- TAC1 (tachykinin precursor 1)
- TLN1 (talin 1)
- TLR4 (toll like receptor 4)
- TMEM132A (transmembrane protein 132A)
- TXNIP (thioredoxin interacting protein)
- TYRO3 (TYRO3 protein tyrosine kinase)
- UQCRFS1 (ubiquinol-cytochrome c reductase, Rieske iron-sulfur polypeptide 1)
- UQCRFS1P1 (ubiquinol-cytochrome c reductase, Rieske iron-sulfur polypeptide 1 pseudogene 1)
- VWF (von Willebrand factor)
- WASF1 (WASP family member 1)
- YWHAB (tyrosine 3-monooxygenase/tryptophan 5-monooxygenase activation protein beta)
- YWHAE (tyrosine 3-monooxygenase/tryptophan 5-monooxygenase activation protein epsilon)
- ZNF423 (zinc finger protein 423)
